Relations of Homo sapiens CD79A in MSigDB transcription factor motif sets, through Pathway Commons

CD79A has its expression controlled by ELF2; ETS1; ETS2; ETV7; LMO2; OR5I1; TCF3.